Phenotype: resistance to hygromycin B
Species: Schizosaccharomyces pombe
Database: PomBase single-locus phenotype annotations
Description: An increased chemical resistance phenotype observed in the vegetative growth phase of the life cycle in which cells grow in the presence of a higher concentration of hygromycin B than normal.
Identifier: FYPO:0002694
Synonyms: resistance to hygromycin B during vegetative growth; resistant to hygromycin B
Parent terms: is a increased resistance to chemical during vegetative growth

Genes whose perturbation gives this phenotype (1):
- hut1 (UDP-galactose transporter HUT1): hut1delta (deletion, cell growth assay) PMID:11284010
